Gene list: MYB mouse
Species: Mus musculus
Database: Enrichr library TRRUST Transcription Factors 2019
Set type: curated targets of a transcription factor
Resource: https://www.grnpedia.org/trrust/

Genes (17):
Prtn3, Gstm2, Rara, Ppm1a, Igfbp5, Rag2, Anpep, Csf1r, Kit, Rfx2, Snai2, Nol3, Myc, Ptgs2, Cdkn1a, Csf3r, H2az1
